GO term: endoplasmic reticulum unfolded protein response
Species: Candida albicans SC5314
Database: Gene Ontology annotations
Description: The series of molecular signals generated as a consequence of the presence of unfolded proteins in the endoplasmic reticulum (ER) or other ER-related stress; results in changes in the regulation of transcription and translation.
Identifier: GO:0030968
Synonyms: ER unfolded protein response; erUPR
Parent terms: is a response to endoplasmic reticulum stress; is a intracellular signal transduction; part of cellular response to unfolded protein
Child terms with annotated genes: IRE1-mediated unfolded protein response (2)
Aspect: biological process
Evidence codes: IBA biological aspect of ancestor; IEA electronic annotation; IGI genetic interaction

Genes annotated directly (5):
- AUT7 (ubiquitin-like protein): acts upstream of or within, IGI with CGD:CAL0000183241 PMID:29544880
- CAALFM_C704260WA (ribosome dissociation factor GTPase): acts upstream of or within, IEA
- DOM34: acts upstream of or within, IEA
- SKI2 (SKI complex RNA helicase subunit): acts upstream of or within, IEA
- YSY6: acts upstream of or within, IGI with CGD:CAL0000182486 PMID:29544880 | involved in, IBA

Genes annotated directly: involved in, IBA (6):
- YBH3
- OPI1 (transcriptional regulator)
- CAALFM_CR10810CA (uncharacterized protein)
- CAALFM_C102440CA (ubiquitin-specific protease)
- KAR2 (Hsp70 family ATPase)
- CAALFM_C502390CA (uncharacterized protein)

Further genes annotated to more specific terms (1):
IRE1
